# NOP14

Organism: Homo sapiens
Source: miEAA, miRTarBase mature

microRNAs (23):
hsa-miR-4722-5p, hsa-miR-550b-2-5p, hsa-miR-7847-3p, hsa-miR-665, hsa-miR-4768-3p, hsa-miR-7160-5p, hsa-miR-6880-5p, hsa-miR-1227-3p, hsa-miR-4649-3p, hsa-miR-1827, hsa-miR-16-5p, hsa-miR-3689d, hsa-miR-24-3p, hsa-miR-6840-3p, hsa-let-7b-5p, hsa-miR-6851-5p, hsa-miR-940, hsa-miR-6134, hsa-miR-30a-5p, hsa-miR-6808-5p, hsa-miR-6086, hsa-miR-377-5p, hsa-miR-6893-5p
